GO term: negative regulation of error-prone translesion synthesis
Species: Candida albicans SC5314
Database: Gene Ontology annotations
Description: Any process that stops, prevents or reduces the frequency, rate or extent of error-prone translesion synthesis.
Identifier: GO:1904332
Synonyms: down regulation of error-prone translesion synthesis; down regulation of mutagenic PRR; down-regulation of error-prone translesion synthesis; down-regulation of mutagenic PRR; downregulation of error-prone translesion synthesis; downregulation of mutagenic PRR
Parent terms: is a negative regulation of response to stimulus; is a regulation of error-prone translesion synthesis; is a negative regulation of DNA biosynthetic process
Regulates: negatively regulates error-prone translesion synthesis
Aspect: biological process
Evidence codes: IEA electronic annotation

Genes annotated directly (1):
- CAALFM_C210050WA (ubiquitin-specific protease): acts upstream of or within, IEA
